# male urethral gland

Organism: Mus musculus
Source: Alliance of Genome Resources curated wild-type expression
Aspect: anatomical structure

The male urethral gland (ur gland) (TS:27-TS:28). Numerous epithelial urethral glands develop from the epithelium of the urethra. Develop from male urethral gland bud (TS:24-26). Part of the urethra of male, subdivided into urethral gland of male pelvic urethra (part of the pelvic urethra) and urethral gland of penile urethra (part of the penile urethra).

Genes expressed here (9):
- Axin2 (axin 2): (TS28, RNA in situ)
- Cd24a (CD24a antigen): (TS28, RNA in situ)
- Cdh1 (cadherin 1): (TS28, RNA in situ)
- Dnmt1 (DNA methyltransferase 1): (TS28, RNA in situ)
- Kdm1a (lysine (K)-specific demethylase 1A): (TS28, RNA in situ)
- Nkx3-1 (NK3 homeobox 1): (TS27, RNA in situ) PMID:21905163; (TS28, RNA in situ) PMID:22898663; 1 more
- Sprr1a (small proline-rich protein 1A): (TS28, RNA in situ)
- Wnt10a (WNT family member 10A): (TS28, RNA in situ)
- Wnt4 (WNT family member 4): (TS28, RNA in situ) PMID:21936019

Identifier: EMAPA:29645
Parent terms: is a exocrine gland; part of urethra of male
